Transcription factor: MEIS2 (Meis homeobox 2)
Species: Homo sapiens
Database: TransmiR v3, literature

Activated microRNAs (1):
- hsa-mir-1307: HEK-293T, ChIP, Luciferase reporter assay; PMID 31623651
